Organism: Homo sapiens
Source: MSigDB 2026.2.Hs, GO biological process

Members (29):
HOXD13, SHH, ALOX15B, PTCH1, MMP2, FGFR2, PAX2, HOXB13, LHX1, GLI1, SMARCC1, FOXB1, HOXA11, SULF1, OSR2, HOXA9, EPHB3, SRD5A1, CRIP1, HOXA10, WNT11, SOX9, OSR1, RARA, PAX8,
EPHB2, PSAP, HOXA13, NKX3-1

Gene list: GOBP_UROGENITAL_SYSTEM_DEVELOPMENT
urogenital system development
Exact source: GO:0001655
